Transcription factor: ZNF181 (zinc finger protein 181)
Species: Homo sapiens
Database: ChEA3 tissue library, hematopoietic
Content: genes co-expressed with the factor in samples of this tissue

Co-expressed genes (300):
CILK1, WDR19, LHX3, RP11-125F14.2, RP11-546B8.3, C1QL2, MRPS25, MYLKP1, ZSCAN20, MC1R, PRODH2, CRACR2A, SDAD1P1, NUP62CL, ZC3H12B, ELMO2, PCLO, ATP5PDP2, TTC19, MYOT, SPATA22, KPTN, AC108448.2, RP11-1195F20.7, DNAJC28,
RP11-544H14.1, TXNP6, HSD17B13, FCF1P7, RPL7P28, ZNF333, PCMT1, ZRANB2, C1QTNF9B, RPL39P34, PPIAP14, TBC1D13, RP11-49K24.5, CTD-2309H9.4, TTC24, CTD-2010I16.1, PIGHP1, C1orf50, RP11-114F3.2, CTD-2151A2.2, RP11-154D9.1, KRTAP23-1, OR5AC1, RP1-172I22.1, LRRC30,
OR1P1, RP11-521P1.1, OR4A19P, ACE3P, ZCCHC8, PYY2, SLC20A1P2, ANP32BP2, OR5B12, ENTREP2, RBMY2NP, OR10H4, RP11-460B17.1, RP11-417J1.3, OR2E1P, RP11-228G3.1, RP11-96J15.1, KRTAP11-1, CTD-2183H9.7, OR5H3P, LY6D, C2orf68, KRTAP24-1, OR4A8, GALNS,
RP11-84O12.3, RNF138P2, SPINK14, SDHCP1, FTOP1, BEND3P1, PRSS3P5, RP5-1055C14.6, TBX6, RP11-19P22.2, XRCC1, RP11-509P12.1, RBM6, RP13-644M16.3, RP11-684B2.3, VPS39, SCCPDH, CTD-2515C13.1, RPL5P27, CTD-2007F2.1, OR51B8P, GPHRA, OR5AZ1P, RP11-221H10.1, MYOD1,
RP11-573C10.1, CCT6P4, TRIM60P13, TBC1D19, AC011999.1, RP11-541M12.3, H3-4, OR10Q1, KRTAP12-1, RP11-206P5.2, FER, IMMP1LP1, XXBAC-B476C20.11, MRPL50P4, PARP3, MYCT1, HNRNPRP2, PRAMEF5, LY6G6C, HSPA8P13, POM121L3P, KRT8P6, OR4Q1P, CTD-2049O17.1, XYLT2,
AC005336.5, CTD-2522B17.8, SPDYE2, MTND1P35, RP5-1115A15.2, OR51H2P, XRRA1, MECR, RP11-637O19.3, STRA8, SUMO1, RP11-440D17.5, RWDD2B, CTXN2, SPDYE10, ARHGAP42P3, CCDC141, ZNF721, OR4K5, ZCCHC4, C4BPA, HTR1F, ASCL5, C22orf39, PHKBP1,
PHKG1P2, IBTK, OR8B4, HNRNPKP5, AK9, PPP1R12A, RP11-497H16.8, MTND4P21, RAB40B, SPATA3, RP11-640N20.5, ASB15, FRG2JP, ZKSCAN8, SPATA31E1, FAM8A4P, CPA3, PNLIPRP3, MTCYBP28, RP13-401N8.3, OR51S1, ZNF729, PHF20, IGHV3-54, AC009091.1,
KATNA1, PEX11B, NAA15, AL596220.1, PRAMEF15, SLC29A4P1, SYT14, PPIAP30, TCF23, SMIM43, MRPS18BP1, BLMH, RARRES2P6, ANKRD61, RP11-335L23.2, ZNF32, RP11-87O11.1, CYP4F11, VN1R71P, RP11-448N11.2, RP11-526A4.1, HMGN1P6, RP11-22B23.2, MTCYBP7, GAPDHP40,
AC134915.1, FRG2IP, TFDP2, EML1, GPAM, DMRT3, TCERG1, AP3S2, ATP5PDP4, FAM149B1, C1DP2, RP11-375A20.1, MUM1, ZNF683, TIPIN, SEMA3E, VENTXP5, AC115115.4, FAIM, AC004980.7, OR1E3, NECTIN4, TMPRSS11A, CPT1A, SNRPEP7,
AF121897.4, LEPROT, RP11-1070B7.3, PRR13P2, UNC13B, SLC25A45, RP13-147D17.1, PPIE, CYP11B1, RP11-588H23.5, ZNF385D, RP3-340B19.5, RP4-562J12.1, KNG1, RP11-617J18.1, AC123900.2, FAM204BP, BPNT1, ZNF506, SYPL2, EIF4A2P3, RP11-270M14.1, PCP4L1, ZNF286B, BRD7P4,
RP11-813B8.1, RP5-1158E12.2, NAPEPLD, LRRC37A11P, GABRA1, FAM3B, APBA1, OR7E83P, CNIH3, SYPL1, RPL23AP59, RP11-712B9.5, CCT4P1, RP11-331F4.4, CLPB, DUX4L35, OLAH, UGT2A1, SYNE4, HNRNPA3P10, TPD52, ATP7B, UNC50, SLC22A13, RBM22P4,
PPIAP15, GTPBP4, TOX4, SNRPCP8, RCVRN, OR4K14, SERTM1, PTRH1, KLHDC1, RP11-551L14.7, UBLCP1, SLC9D1, RPS3AP47, OR10AB1P, MERTK, ATOSA, DENND2A, RP11-690D19.4, ITM2BP1, KRT8P23, RTL8A, GAPDHP74, RP3-419C19.3, OXR1, PON2
